Gene set: neonatal diabetes mellitus
Species: Homo sapiens
Database: Harmonizome dataset DISEASES Text-mining Gene-Disease Association Evidence Scores
Set type: disease
Association: gene-disease associations from automated text-mining of biomedical literature
Measurement: association by text-mining

Genes (69):
KCNJ11, ABCC8, PLAGL1, ZFP57, INS, PTF1A, GCK, GLIS3, EIF2AK3, RFX6, NOTUM, IER3IP1, KLF11, NLRP2, HNF1B, NLRP7, KHDC3L, GATA6, SLC2A2, SLC19A2, PLAG1, PDX1, KCNJ12, NKX6-1, RASGRF1,
WDR20, CAPRIN2, NEUROD1, KLHL21, SLC2A4, FOXP3, PLAGL2, TCF7, ERN1, DNMT3L, ALYREF, GJD2, TCF7L2, TGM1, PEG3, IGF2, SMC3, GRB10, RAD21, GIPR, CDKN1C, SGCE, G6PC2, XBP1, GCG,
CHGB, SOX17, PAX4, GLUD1, KCNJ8, SOX4, CACNA1C, ANXA4, HHEX, NEUROG3, AGPAT2, MNX1, HMX1, SNRPN, HADH, CTCF, FOXA2, HADHA, ISL1
